# ZNF699 (zinc finger protein 699)

Organism: Homo sapiens
Source: ChEA3 tissue library, pancreas
Content: genes co-expressed with the factor in samples of this tissue

Co-expressed genes (300):
ZNF564, TASP1, ZNF79, H4C1, CCR9, ZNF222, ZNF615, AC005730.2, ZNF287, FAM209A, AP000925.2, RMDN2, ANGPTL5, RP11-483E23.3, RP11-235P11.1, GAPDHP42, RP3-354N19.3, RP11-613M10.8, OR51C4P, RP11-344N17.9, SGCZ, FDPSP3, IL3, OR2U1P, RP11-378J18.6,
METTL21C, IFIT5, MGAT4D, TDRD3, RP11-449I17.9, NDUFAF4P1, CTC-281M20.3, RP11-758G22.2, POTEB2, RP11-167N24.3, XXBAC-B476C20.10, AC009518.2, ARL2BPP10, LRRC72, AC009518.3, HMGB1P32, NUTF2P4, RP11-515C16.1, ZNF582, TBCEL, RP4-799G3.2, FRG2HP, SPANXD, RP4-562J12.1, RP11-39E3.5,
MTND5P7, RP11-9M16.3, SLC9B1P2, NLRP13, HNRNPA1P19, MTND4P7, SLC9B1P4, OR1K1, FRG1KP, CTBP2P2, CRYGC, RP11-126M14.1, DFFBP1, RP11-391J13.1, SCGB2A2, ERICH6B, RP11-488L18.6, RPL22P19, RPL23AP63, FRG2DP, RP11-670E13.3, RP11-114F3.5, SPANXN5, SPANXN1, ZNF230,
RPL12P28, SETP10, RP11-390G14.1, RP11-63A23.2, PRIMPOL, NDUFAF4P4, UBA52P5, YTHDF2P1, RP11-974F13.1, TMEM247, ZPBP, ZNF101P1, INSM2, POU5F1P5, RP11-366M4.15, PNMA6B, RP4-631H13.4, OGFOD1P1, GS1-259H13.13, RP11-72K17.2, RP11-467H10.1, FIP1L1, ATP5MKP1, NT5CP1, UBBP2,
HMGB3P11, GVQW1, MGAT4EP, CHRM4, OR51B2, UIMC1, RP11-18B3.2, PRAMEF19, ASB14, CEP120, SNRPGP4, ZBTB14, KANSL2, ZNF614, AP000350.6, SUB1P2, PPP3CC, HELQ, ATP2B3, CTC-559E9.12, AC116050.1, CNOT8, RP11-55K22.2, CDKN2AIP, ERICH6,
RP11-236P24.1, ING3, AC010150.1, RP11-423E7.1, TRIM60P14, SOCS4, RP5-1052I5.2, CDC40, KRT18P15, RP4-559A3.7, ACAP2, NPM1P17, MTCO3P9, RP11-724O16.1, RP11-848P1.7, R3HCC1L, SCFD1, RP11-4M23.4, HNRNPA1P11, RP13-213K19.1, CTD-2372A4.1, HTR2C, IKZF5, MTERF1, C11orf87,
ACTBP8, SHLD2P3, SLC47A1P1, TP53TG5, AGGF1, HNRNPA1P72, PCGF6, NT5CP2, AQP4, KRT18P24, LRRC43, EPC2, RP11-477G18.2, NIPSNAP3B, TRIM23, BEND3P1, C1DP2, ZUP1, PLGLA, ZNF624, RP11-154P18.2, GLYAT, TMEM170B, ZNF689, FYTTD1,
PPIEL, RP11-548K12.1, AKIRIN1, CDC14A, RP13-638C3.6, SNX25P1, OXCT2P1, ADAM5, ELOCP22, YPEL5, FOXN2, PLD6, PIK3CA, WDSUB1, SLC25A32, CTC-559E9.13, RPL23AP46, OXCT2, NLRC4, KDM4C, AC009963.3, GLT1D1, DCAF17, C3orf38, ULK4P2,
RP11-114G11.3, CETN4P, ZNF77, SLU7, SUGT1P2, TXNP6, RP11-420K14.3, MTF1, AC006153.3, NFXL1, RPL7AP65, RMP64, RPL12P43, RP4-800M22.1, RP11-844G16.1, MTX3, CUL5, RP11-114H24.2, RP11-1319K7.1, RP11-195E2.2, RP11-366M4.11, APPL1, TRIM35, AC008850.3, RP11-795F19.5,
GTSF1, HDX, IMPA1, CGRRF1, SP3, RPL35AP33, AC002310.13, ULK4P3, SAMD8, RFTN1P1, SLC6A3, SNX2, SPAAR, CNOT6L, TMPRSS7, RP11-526D8.11, AC016894.1, PTGES3P2, MS4A5, POTEA, LYG1, RLF, MIER1, LRRC8B, CROCCP4,
MYNN, MIS12, KLHL20, RC3H2, FGFR1OP2, ZNF35, H2BC4, ZNF25, AC018804.6, RAB22A, BLTP3B, USP30, FAM169A, ABHD17B, UBA52P6, VCPIP1, CARNMT1, RP11-252P18.1, MAN1A2, NANP, ZNF507, COQ10B, GAPDHP60, HSF2, ZSCAN21,
SEC22C, BMS1P16, LGALS14, CORO7-PAM16, AGTPBP1, CA15P2, SBDSP1, HMGN1P10, ZNF510, CTA-242H14.1, RAD9B, PAIP2, GCFC2, DNAJA1P2, VTI1A, C17orf58, AL355480.3, PCTP, ZNF304, GPR34, ATG4A, DENND1B, HACE1, AC006033.22, METTL14
